Relations of Homo sapiens CHRNA6 in MSigDB transcription factor motif sets, through Pathway Commons

CHRNA6 has its expression controlled by CEBPG.